Organism: Escherichia coli K-12
Source: Gene Ontology annotations
Aspect: molecular function
Evidence codes: EXP inferred from experiment; NAS non-traceable author statement

Genes annotated directly (2):
- cydC (heme ABC transporter subunit CydC): enables, EXP PMID:12393891
- cydD (heme ABC transporter subunit CydD): enables, EXP PMID:12393891

Complexes and other annotated entities (1):
- L-cystine ABC transporter complex: enables, NAS PMID:25139244

GO term: ABC-type L-cysteine transporter activity
Enables the transfer of a solute or solutes from one side of a membrane to the other according to the reaction: ATP + H2O + L-cysteine(in) = ADP + H+ + L-cysteine(out) + phosphate.
Identifier: GO:0033230
Parent terms: is a ABC-type amino acid transporter activity; is a L-cysteine transmembrane transporter activity; is a ATPase-coupled carboxylic acid transmembrane transporter activity
